Organism: Rattus norvegicus
Source: miEAA, miRWalk GO mature

microRNAs (5):
rno-miR-1-3p rno-miR-145-5p rno-miR-15b-5p rno-miR-16-5p rno-miR-338-3p

microRNA set: GO0031966 mitochondrial membrane
